# hsa-miR-3125

Organism: Homo sapiens
Source: Harmonizome dataset TargetScan Predicted Conserved microRNA Targets
Set type: microRNA
Association: target gene-microRNA associations predicted using conserved miRNA seed sequences
Measurement: association by computational motif search

Genes (358):
TSPAN6, PAIP1, COL6A3, XBP1, CAP1, PRDM4, TP53INP2, YLPM1, TM4SF1, LPCAT2, YTHDF1, IGF2BP2, PALM2AKAP2, AR, KRAS, HOXB8, BCO2, NAV3, STAMBP, SHISA6, IRS2, RBBP4, NUP98, RBM4, AOX1,
HSD11B1, NCOR1, PHIP, DHTKD1, NMNAT2, SDC1, FLI1, FAABTP, CDC40, WNT11, ISX, MST1, ZNF385D, CLVS1, CDIN1, LINC01600, CAPRIN1, PFKM, LRATD2, SNX25, CNR1, LINC02874, REV3L, BRCA1, EPDR1,
WDR19, C3orf52, SYT7, PODXL, PURB, SOWAHC, ZMYND10, SUMO3, PRDM6, TMEM50B, GABRB1, KIAA0232, FSD1L, UNC5C, SFN, GBF1, RING1, MIER3, ARL3, LIF, TMEM161B, IL10, RREB1, DYDC2, GNAI3,
KPNA1, AKAP12, SRCIN1, HNRNPK, KRT33B, SPPL3, SSX2IP, ZDHHC5, FGF14, VPS37A, THBD, HMGA1, KCNJ10, CCT4, S100PBP, KDM5C, ANTXR2, FOXM1, FNDC5, CENPA, LEMD2, PECAM1, STEAP4, EDAR, GRIP2,
FAM20B, GALNT16, FIGNL2, PAFAH1B1, LCE2C, FOXP1, PSMC3IP, PANK3, FBXO45, VOPP1, DCANP1, SLC11A1, RASAL2, FBXO21, RAP1GAP2, CADM3, ST8SIA5, ELAPOR1, ADAMTSL1, KLF12, ZNF280C, CEP350, TSC22D2, DDX31, SSH1,
USP37, KIF3A, PDYN, DDX3X, NFIX, CD80, SORBS3, BUB3, KIAA0319L, ADGRL1, SPNS2, PRRC2B, MAN1C1, KDM2A, SLC39A11, BASP1, PCSK1, SCN4B, GANAB, DOCK5, ZC4H2, TBC1D20, SHISA2, UQCC1, HHAT,
ZNF831, MED13, TENT5C, ESPN, KSR1, MLEC, CFL1, TENT4B, TMEM231, MID1, DCX, INSR, MANBAL, FOXO3, TWIST1, UPF1, SLC22A23, DDHD2, PRKCD, MED6, SPTBN4, NDRG1, JADE2, PTPN11, RAB5B,
SUFU, MACROD2, SCUBE3, WNT1, PRKACA, GPR3, CCNJL, SIT1, ADAMTS4, NXPH4, ATP13A4, MAN1A1, FUS, LEFTY1, MBD6, KIF5B, STAG2, DOCK8, MICAL3, NRM, ABL1, VSIG10, NEBL, FXR2, YAF2,
PAX7, ARNT, GDPD4, STMN4, EID1, DCAF10, ARHGAP29, LELP1, TSLP, PHTF2, PRRC2C, APC, SPATA6L, MMP16, GPR37L1, RABGEF1, BAZ2B, HNRNPC, PLA2G4E, FAM110A, AGPS, FAM91A1, LAYN, FGF9, GALNT17,
IER5L, RBMS1, NSD2, TFCP2L1, SLCO3A1, EBF4, PIKFYVE, HPSE2, PPP3R1, ARFIP2, MAP3K13, KDM5A, FES, ELFN2, SAMD4A, CPEB4, RNF14, KAT6A, PCSK7, ERAL1, FMR1, BAHD1, SGK3, DCAF5, C8orf44-SGK3,
ETV6, ADIPOQ, ARMH3, ARL8A, RTKN, BTRC, HMGN2, NRK, PGM2L1, PIK3C2B, CREB3L2, NR2C2AP, WIPF2, IPO8, ILRUN, MKNK1, RBFOX2, IP6K1, RBM14, CTNND2, LASP1, KREMEN1, RALBP1, SUSD5, FAM222B,
SHB, DUSP18, C6orf89, SHROOM4, CCDC9B, ARID1B, BCAM, MTDH, SRSF1, ZNF592, MFRP, RAB3B, G6PC1, PRMT1, NCOA3, RC3H1, UVRAG, LRP8, SRGAP3, PHF20, ZNF862, HAUS6, SRSF3, TMEM121B, IKBKB,
DTX4, WDFY3, KPNA6, BCL2L15, MEF2D, ASPNAT, PPP1R9A, RBMS2, SAMD12, SIK2, DDX6, CNNM1, CREBRF, IGF2BP1, SAP30BP, MRPL17, CBFA2T3, MED1, KCNQ3, PFKFB2, CHIC1, RORA, FGL2, SBNO1, L2HGDH,
HPCAL4, NFAT5, SYT11, FKTN, IQSEC2, WASF2, OPCML, HIF3A, LPP, KLHL18, BSN, RANBP10, TAOK1, DNAJC18, IL6R, FOXP4, PAIP2B, TNRC6B, DDHD1, ANKFY1, RHOU, SAP30L, INO80D, PAQR5, MAPK1,
ZNF618, TANC2, CASK, OTULIN, RUNX1T1, SUSD6, PRKCA, NPAS3

Link: http://www.targetscan.org/cgi-bin/targetscan/vert_70/targetscan.cgi?mirg=hsa-miR-3125
